Cell type: Cancer cell, Brain, Glioma
Species: Homo sapiens
Database: CellMarker 2.0
Cell Ontology: CL:0001064
Papers: Expression of 300-kilodalton intermediate filament-associated protein distinguishes human glioma cells from normal astrocytes. Proceedings of the National Academy of Sciences of the United States of America 1993 (PMID 8378327) | ACYP2 contributes to malignant progression of glioma through promoting Ca 2+ efflux and subsequently activating c-Myc and STAT3 signals. Journal of experimental & clinical cancer research : CR 2020 (PMID 32517717) | Prrx1 promotes stemness and angiogenesis via activating TGF-β/smad pathway and upregulating proangiogenic factors in glioma. Cell death & disease 2021 (PMID 34131109)
Tissue: Brain
Condition: Glioma

Marker genes (5):
- ACYP2 (acylphosphatase 2): experiment (PMID 32517717)
- MBTPS2 (membrane bound transcription factor peptidase, site 2): reported as IFAP; experiment (PMID 8378327)
- POU5F1 (POU class 5 homeobox 1): reported as OCT4; experiment (PMID 34131109)
- PROM1 (prominin 1): reported as CD133; experiment (PMID 34131109)
- SOX2 (SRY-box transcription factor 2): experiment (PMID 34131109)
